Organism: Homo sapiens
Source: ChEA3 tissue library, endocrine glands
Content: genes co-expressed with the factor in samples of this tissue

Co-expressed genes (300):
LARP4B RBM26 CTRB2 TNRC6A SYT2 RPL23AP32 DELE1 RANBP17 ARL17B CTRB1 RP11-368M16.3 ATRN UBN2 R3HCC1L HECTD4 SLC41A3 DZIP3 FAHD2A RP11-255H23.2 RP11-631M21.7 NPM1P30 INO80D MRTFB PIK3C2B HNRNPA1P14
LRRC37A2 RP11-536C10.3 MTMR3 PIBF1 ERVW-1 SDHAP2 ZNF334 PTPN20 SLC22A25 PDE6C TSGA10 POTEC AC024560.3 SLC30A8 KMT2C FNDC3A SLC39A11 EBLN2 PRDM5 GOLGB1 MARK3 PIK3R4 PIK3C3 AC008072.1 STK36
GEMIN8 ZNF160 RP11-228M15.1 ATXN7L2 IGF1R SCTR SEC14L1P1 KDM2A AC009060.1 BTBD7 KRT18P15 DHX8 FAM120B CBX1P2 DZANK1 RP11-484L7.2 DDX17 NCOA2 AKR1B15 TPRX1 USH1G ZNF507 CFAP69 WDR48 ZNF407
AC141586.5 AHCYL2 TRRAP RABGAP1 UBAP1L GUSBP4 NEK4 DAAM2 RP11-588L15.1 MRPL2P1 UBR3 ZC3HAV1L RPL29P2 ARB2A GNGT1 EHMT1 TMEFF2 RANBP2 POR SETD5 PKN2 KMT5B GPRASP1 CYB5R5 ZNF471
DMXL1 DICER1 GAPDHP54 REPS1 MPPED2 KIAA0825 RPS12P5 AC243756.1 MAP2K4 GABRR3 SPATA13 MAP3K13 NBPF11 FMO1 BAZ2B MAT1A FOSL1P1 RP11-216M21.1 APH1B CEP295 KLHL3 ERC1 MINDY4 TCEA3 FBXO21
ZNF655 REDIC1 KRT18P31 ARID4A MON2 FAM13B DDHD1 PLEKHM3 MASP1 CTD-2290C23.2 RBM33 KSR1 MPHOSPH8 RPL35AP31 RP11-266L9.3 VEZT TRAK1 ZNF521 ZNF592 HSPE1P2 CREBBP RALGAPA2 MEIOSIN NHLRC3 RP11-213G2.3
C12orf76 ZNF536 KANSL1 AGBL4 VPS8 MESD ARID1A RP11-211A18.2 PDSS1P1 AMBRA1 BRAFP1 RPL17P3 SON NFIA OR2A12 IL18BP C8orf74 CHD6 MICU3 ACCS BCLAF1 SCML2P2 ZNF81 SLC24A1 RP11-1264N5.1
GON4L ENDOV ARL17A USP17L2 PCM1 RP11-927P21.7 REV1 ABI2 RP11-497K15.1 SLC16A2 RPL9P16 FAM228B VPS13D TVP23B SCGN MLLT10 RP11-462D18.2 ELF2 DOP1A EFCAB6 DHTKD1 TIMM17BP1 ZNF148 RPL21P111 SLC33A1
FBXO25 QRICH2 SCAF8 SPTLC3 SETX TUT4 POGZ TSTD2 RASEF WFDC11 USP47 GLG1 ARHGAP21 RPS15AP6 CLN5 LRP6 AVL9 OR2A5 RP3-406A7.3 CTB-95D12.1 PPP6R3 WBP4 SAXO2 RP1-76C18.1 MTRF1
KCNC4 ZBTB46 ZFP62 ENPP7P14 LRRC37A12P CTD-2301A4.3 AC004076.7 ADGRG7 CSRNP3 PPP1R10 WASH5P SP3 SREK1 EXOC8 LCN15 WDFY3 EPX KIAA1671 SH3RF1 UNC13B AC093698.1 RPL7AP71 RP11-73E6.2 KCNJ18 SS18
BSDC1 ZNF84 ALG12 HECTD1 SLC14A2 PSAT1P1 USP17L24 USP17L25 USP17L26 RP11-166N6.1 NAP1L3 RAB11FIP1P1 RP11-848G14.5 RP11-47A17.2 ARL13A FARP1 PVALEF ATF7IP DYRK1A DIS3L2 AC004158.1 TAS2R19 HTR6 KATNBL1P2 RP11-466F5.3
RIMKLBP2 NECAP1P1 AC019181.3 NUP210 RALGPS1 LCLAT1 RBM39 ARID1B KANSL2 COG3 RP11-709P2.1 RP11-483K5.2 CST9 RP11-460I13.6 RBM47 ZKSCAN8 EGLN2 KMT2A N4BP2L2 RP11-629O4.1 DCAF8 CTD-2046J7.1 ZNF644 NENFP2 DGAT2L7P

Transcription factor: ZNF827 (zinc finger protein 827)
